GO term: ferroptosis
Species: Mus musculus
Database: Gene Ontology annotations
Description: A programmed cell death characterized morphologically by the presence of smaller than normal mitochondria with condensed mitochondrial membrane densities, reduction or vanishing of mitochondria crista, and outer mitochondrial membrane rupture. Activation of mitochondrial voltage-dependent anion channels and mitogen-activated protein kinases, upregulation of endoplasmic reticulum stress, and inhibition of cystine/glutamate antiporter are involved in the induction of ferroptosis. This process is characterized by the accumulation of lipid peroxidation products and lethal reactive oxygen species (ROS) derived from iron metabolism. Glutathione peroxidase 4 (GPX4), heat shock protein beta-1, and nuclear factor erythroid 2-related factor 2 function as negative regulators of ferroptosis by limiting ROS production and reducing cellular iron uptake, respectively. In contrast, NADPH oxidase and p53 act as positive regulators of ferroptosis by promotion of ROS production and inhibition of expression of SLC7A11 (a specific light-chain subunit of the cystine/glutamate antiporter), respectively. Misregulated ferroptosis has been implicated in multiple physiological and pathological processes.
Identifier: GO:0097707
Parent terms: is a programmed cell death
Aspect: biological process
Evidence codes: IDA direct assay; IEA electronic annotation; ISO sequence orthology

Genes annotated directly (4):
- Gpx4 (glutathione peroxidase 4): involved in, IEA
- Prnp (prion protein): involved in, IEA
- Ireb2 (iron responsive element binding protein 2): involved in, ISO
- Ninj1 (ninjurin 1): involved in, IDA PMID:38396301
